# DHODH

Organism: Homo sapiens
Source: miEAA, NPInter mature

microRNAs (22):
hsa-miR-320e hsa-miR-330-3p hsa-miR-548q hsa-miR-4284 hsa-miR-142-3p hsa-miR-7-2-3p hsa-miR-1266-5p hsa-miR-544b hsa-miR-1200 hsa-miR-924 hsa-miR-601 hsa-miR-326 hsa-miR-542-3p hsa-miR-1976 hsa-miR-3065-3p hsa-miR-3198 hsa-miR-943 hsa-miR-4309 hsa-miR-340-3p hsa-miR-4270 hsa-miR-615-3p hsa-miR-498-5p
